hepatocellular carcinoma
Caenorhabditis elegans, Alliance of Genome Resources disease annotations

A liver carcinoma that has material basis in undifferentiated hepatocytes and located in the liver.

Identifier: DOID:684
Synonyms: adult liver cancer; adult liver cancers; HCC; hepatocellular cancer; hepatocellular cancers; hepatocellular carcinomas
Parent terms: is a adenocarcinoma; is a liver carcinoma
Child terms with annotated genes: Ruijs-Aalfs syndrome (1); fibrolamellar carcinoma (4); hepatocellular clear cell carcinoma (3); aflatoxins-related hepatocellular carcinoma (5)
Evidence codes: IEA electronic annotation

Associated genes (374):
- spr-2: marker via orthology, IEA based on TSPY1 (Hsa)
- rga-8: marker via orthology, IEA based on ARHGAP44 (Hsa)
- nhr-221: marker via orthology, IEA based on NR1H4 (Hsa)
- ced-3 (Cell death protein 3 subunit p17): marker via orthology, IEA based on Casp3 (Rno), Casp8 (Rno) | implicated via orthology, IEA based on CASP8 (Hsa)
- exc-15: marker via orthology, IEA based on AKR1B1 (Hsa), Akr1b1 (Rno)
- let-363 (Target of rapamycin homolog): marker via orthology, IEA based on MTOR (Hsa)
- mboa-1: implicated via orthology, IEA based on SOAT2 (Hsa)
- hmp-2: implicated via orthology, IEA based on CTNNB1 (Hsa)
- hmgs-1: marker via orthology, IEA based on HMGCS2 (Hsa)
- pfas-1: marker via orthology, IEA based on PFAS (Hsa), Pfas (Rno)
- unc-16: implicated via orthology, IEA based on SPAG9 (Hsa)
- C35E7.10: implicated via orthology, IEA based on FES (Hsa)
- T03D8.6: marker via orthology, IEA based on GGT1 (Hsa)
- T25B9.4 (Tyrosine-protein kinase): implicated via orthology, IEA based on FES (Hsa)
- pgp-7 (P-GlycoProtein related): implicated via orthology, IEA based on Abcb4 (Mmu); IEA based on ABCB1 (Hsa)
- sta-1 (Signal transducer and activator of transcription 1): marker via orthology, IEA based on STAT5B (Hsa) | implicated via orthology, IEA based on STAT4 (Hsa)
- Y39G8B.1: marker via orthology, IEA based on AKR1B1 (Hsa), Akr1b1 (Rno)
- cyp-33D1: implicated via orthology, IEA based on CYP2C19 (Hsa); IEA based on CYP2E1 (Hsa)
- tsn-1: implicated via orthology, IEA based on SND1 (Hsa)
- cyp-33A1 (CYtochrome P450 family): implicated via orthology, IEA based on CYP2C19 (Hsa); IEA based on CYP2E1 (Hsa)
- poml-3: marker via orthology, IEA based on PON1 (Hsa)
- clec-91: marker via orthology, IEA based on KLRF1 (Hsa)
- ztf-16: marker via orthology, IEA based on IKZF1 (Hsa)
- cpl-1: implicated via orthology, IEA based on Ctsl (Rno)
- F55F8.7: implicated via orthology, IEA based on PTPN13 (Hsa)
- mec-6: marker via orthology, IEA based on PON1 (Hsa)
- hda-3: marker via orthology, IEA based on HDAC2 (Hsa)
- nab-1: marker via orthology, IEA based on PPP1R9B (Hsa); IEA based on Ppp1r9a (Rno)
- daf-12 (Nuclear hormone receptor HR3;Nuclear hormone receptor family member daf-12): implicated via orthology, IEA based on VDR (Hsa)
- clp-7: marker via orthology, IEA based on Capn3 (Rno)
- cyp-35A1: implicated via orthology, IEA based on CYP2C19 (Hsa); IEA based on CYP2E1 (Hsa)
- Y39G8B.2: marker via orthology, IEA based on AKR1B1 (Hsa), Akr1b1 (Rno)
- nep-3: marker via orthology, IEA based on Mme (Rno)
- sap-49: implicated via orthology, IEA based on SF3B4 (Hsa) | marker via orthology, IEA based on SF3B4 (Hsa); IEA based on SF3B4 (Hsa), Sf3b4 (Rno)
- fubl-2 (K Homology domain-containing protein): marker via orthology, IEA based on FUBP1 (Hsa)
- ctl-2: implicated via orthology, IEA based on CAT (Hsa)
- snr-6: implicated via orthology, IEA based on SNRPE (Hsa)
- plc-3: implicated via orthology, IEA based on PLCG1 (Hsa)
- arrd-7: implicated via orthology, IEA based on Txnip (Mmu)
- nhr-166: marker via orthology, IEA based on NR1H4 (Hsa)
- nhr-69: marker via orthology, IEA based on HNF4A (Hsa), Hnf4a (Rno)
- skp-1: marker via orthology, IEA based on SNW1 (Hsa)
- egl-15: implicated via orthology, IEA based on FGFR1 (Hsa); IEA based on FGFR2 (Hsa) | marker via orthology, IEA based on FGFR4 (Hsa)
- vhl-1: marker via orthology, IEA based on VHL (Hsa)
- cyp-33C8: implicated via orthology, IEA based on CYP2E1 (Hsa); IEA based on CYP2C19 (Hsa)
- shc-1: marker via orthology, IEA based on Shc1 (Rno)
- lagr-1: implicated via orthology, IEA based on LAG1 (Sce)
- cyp-35B2: implicated via orthology, IEA based on CYP2E1 (Hsa); IEA based on CYP2C19 (Hsa)
- sex-1: marker via orthology, IEA based on PPARG (Hsa)
- sknr-1: implicated via orthology, IEA based on NFE2L2 (Hsa), Nfe2l1 (Mmu)
- gst-1: marker via orthology, IEA based on GSTP1 (Hsa)
- nhr-64: marker via orthology, IEA based on HNF4A (Hsa), Hnf4a (Rno)
- lis-1: marker via orthology, IEA based on PAFAH1B1 (Hsa)
- unc-104: marker via orthology, IEA based on KIF1B (Hsa) | implicated via orthology, IEA based on KIF1B (Hsa)
- cyp-35C1: implicated via orthology, IEA based on CYP2E1 (Hsa); IEA based on CYP2C19 (Hsa)
- gst-10: implicated via orthology, IEA based on GSTM1 (Hsa) | marker via orthology, IEA based on GSTP1 (Hsa)
- lsy-13: implicated via orthology, IEA based on YNG2 (Sce)
- mua-6: implicated via orthology, IEA based on Krt18 (Mmu)
- nhl-2: marker via orthology, IEA based on PML (Hsa)
- pgp-3: implicated via orthology, IEA based on ABCB1 (Hsa); IEA based on Abcb4 (Mmu)
- C07D8.6: marker via orthology, IEA based on AKR1B1 (Hsa), Akr1b1 (Rno)
- sli-1: marker via orthology, IEA based on CBL (Hsa)
- cpr-1: implicated via orthology, IEA based on Ctsb (Rno)
- ptc-3: marker via orthology, IEA based on PTCH1 (Hsa)
- src-2: marker via orthology, IEA based on SRC (Hsa), Src (Rno)
- abt-2: marker via orthology, IEA based on ABCA1 (Hsa); IEA based on Abca1 (Rno)
- R02F2.1: marker via orthology, IEA based on CCNG1 (Hsa); IEA based on Ccng1 (Rno) | implicated via orthology, IEA based on CCNG1 (Hsa), Ccng1 (Rno)
- let-526: implicated via orthology, IEA based on ARID1A (Hsa) | marker via orthology, IEA based on ARID1A (Hsa)
- cbp-1: marker via orthology, IEA based on Ep300 (Rno)
- cyp-35A2: implicated via orthology, IEA based on CYP2C19 (Hsa); IEA based on CYP2E1 (Hsa)
- cyp-35A5: implicated via orthology, IEA based on CYP2C19 (Hsa); IEA based on CYP2E1 (Hsa)
- C55C3.4: implicated via orthology, IEA based on FES (Hsa)
- fkh-7: marker via orthology, IEA based on Foxp1 (Rno)
- cyp-33E1: implicated via orthology, IEA based on CYP2C19 (Hsa); IEA based on CYP2E1 (Hsa)
- cyp-33C6: implicated via orthology, IEA based on CYP2C19 (Hsa); IEA based on CYP2E1 (Hsa)
- T21G5.1 (Tyrosine-protein kinase): implicated via orthology, IEA based on FES (Hsa)
- lsd-1: marker via orthology, IEA based on KDM1A (Hsa)
- ercc-1: marker via orthology, IEA based on ERCC1 (Hsa)
- hif-1: marker via orthology, IEA based on HIF1A (Hsa) | implicated via orthology, IEA based on Hif1a (Rno)
- gspd-1 (Glucose-6-phosphate 1-dehydrogenase): marker via orthology, IEA based on G6pd (Rno); IEA based on G6PD (Hsa)
- cyp-36A1: implicated via orthology, IEA based on CYP2E1 (Hsa); IEA based on CYP2C19 (Hsa)
- cest-2.1: marker via orthology, IEA based on CES1 (Hsa)
- rsp-4: implicated via orthology, IEA based on SRSF2 (Hsa) | marker via orthology, IEA based on SRSF2 (Hsa)
- cpr-3 (Cathepsin B-like cysteine proteinase 3): implicated via orthology, IEA based on Ctsb (Rno)
- cyp-33C1: implicated via orthology, IEA based on CYP2C19 (Hsa); IEA based on CYP2E1 (Hsa)
- cyp-23A1: implicated via orthology, IEA based on CYP2E1 (Hsa); IEA based on CYP2C19 (Hsa)
- ver-3: implicated via orthology, IEA based on KDR (Hsa) | marker via orthology, IEA based on KDR (Hsa)
- clec-86: marker via orthology, IEA based on REG3A (Hsa)
- rsp-3: marker via orthology, IEA based on Srsf1 (Rno)
- skn-1: implicated via orthology, IEA based on NFE2L2 (Hsa), Nfe2l1 (Mmu)
- sqd-1: implicated via orthology, IEA based on HNRNPAB (Hsa) | marker via orthology, IEA based on HNRNPD (Hsa)
- aldo-2: marker via orthology, IEA based on Aldoc (Rno)
- cyp-33C4: implicated via orthology, IEA based on CYP2C19 (Hsa); IEA based on CYP2E1 (Hsa)
- mpk-1: marker via orthology, IEA based on MAPK1 (Hsa)
- ceh-34: marker via orthology, IEA based on SIX1 (Hsa)
- smg-9: marker via orthology, IEA based on SMG9 (Hsa)
- F59F5.3: implicated via orthology, IEA based on CSF1R (Hsa), FLT3 (Hsa) | marker via orthology, IEA based on CSF1R (Hsa)
- aspm-1: marker via orthology, IEA based on ASPM (Hsa)
- aat-3: marker via orthology, IEA based on Slc7a5 (Rno); IEA based on SLC7A5 (Hsa) | implicated via orthology, IEA based on SLC7A5 (Hsa)
- ceh-33 (Homeobox protein ceh-33): marker via orthology, IEA based on SIX1 (Hsa)
- fbxo-11.2: marker via orthology, IEA based on FBXO11 (Hsa)
- cdk-1: marker via orthology, IEA based on CDK1 (Hsa)
- sftb-1: marker via orthology, IEA based on SF3B1 (Hsa) | implicated via orthology, IEA based on SF3B1 (Hsa)
- jun-1: marker via orthology, IEA based on JUND (Hsa)
- polg-1: implicated via orthology, IEA based on POLG (Hsa), Polg (Rno)
- sav-1: implicated via orthology, IEA based on Sav1 (Mmu)
- asns-1: marker via orthology, IEA based on Asns (Rno)
- nex-4: marker via orthology, IEA based on ANXA6 (Hsa)
- pgp-8: implicated via orthology, IEA based on Abcb4 (Mmu); IEA based on ABCB1 (Hsa)
- ZK622.1: implicated via orthology, IEA based on FES (Hsa)
- gpx-3: implicated via orthology, IEA based on GPX1 (Hsa); IEA based on GPX3 (Hsa) | marker via orthology, IEA based on GPX3 (Hsa)
- crt-1 (Calreticulin): implicated via orthology, IEA based on CALR (Hsa) | marker via orthology, IEA based on CALR (Hsa)
- C18H7.4: implicated via orthology, IEA based on FES (Hsa)
- gap-2: marker via orthology, IEA based on DAB2IP (Hsa)
- mcm-7: marker via orthology, IEA based on MCM7 (Hsa)
- spr-5 (Lysine-specific histone demethylase 1): marker via orthology, IEA based on KDM1A (Hsa)
- ZC581.7: implicated via orthology, IEA based on FES (Hsa)
- hda-1: marker via orthology, IEA based on HDAC2 (Hsa)
- age-1: implicated via orthology, IEA based on PIK3CA (Hsa) | marker via orthology, IEA based on Pik3ca (Rno), Pik3cb (Rno)
- nfm-1: marker via orthology, IEA based on NF2 (Hsa) | implicated via orthology, IEA based on NF2 (Hsa)
- swsn-7: marker via orthology, IEA based on ARID2 (Hsa) | implicated via orthology, IEA based on ARID2 (Hsa)
- swsn-1: marker via orthology, IEA based on SMARCC1 (Hsa)
- F20D6.9: marker via orthology, IEA based on CENPA (Hsa)
- frk-1: implicated via orthology, IEA based on FES (Hsa)
- uri-1: implicated via orthology, IEA based on URI1 (Hsa)
- pgp-1: implicated via orthology, IEA based on ABCB1 (Hsa); IEA based on Abcb4 (Mmu)
- sma-4: marker via orthology, IEA based on SMAD4 (Hsa), Smad4 (Rno); IEA based on SMAD4 (Hsa)
- R05H5.4: implicated via orthology, IEA based on FES (Hsa)
- Y37E3.17 (Dimethylglycine dehydrogenase, mitochondrial): marker via orthology, IEA based on DMGDH (Hsa)
- ftt-2: marker via orthology, IEA based on YWHAZ (Hsa)
- cyp-33C7: implicated via orthology, IEA based on CYP2C19 (Hsa); IEA based on CYP2E1 (Hsa)
- F15E6.6: marker via orthology, IEA based on Xdh (Rno)
- pyr-1: marker via orthology, IEA based on Cad (Rno)
- ver-1: implicated via orthology, IEA based on KDR (Hsa) | marker via orthology, IEA based on KDR (Hsa)
- hrpa-1: marker via orthology, IEA based on HNRNPA1 (Hsa), HNRNPA2B1 (Hsa), Hnrnpa2b1 (Rno)
- cyp-33E2: implicated via orthology, IEA based on CYP2E1 (Hsa); IEA based on CYP2C19 (Hsa)
- ceh-53: marker via orthology, IEA based on ALX4 (Hsa) | implicated via orthology, IEA based on ALX4 (Hsa)
- coh-1: implicated via orthology, IEA based on RAD21 (Hsa) | marker via orthology, IEA based on RAD21 (Hsa)
- let-23: marker via orthology, IEA based on EGFR (Hsa), ERBB3 (Hsa) | implicated via orthology, IEA based on ERBB4 (Hsa)
- H14N18.4: marker via orthology, IEA based on GGT1 (Hsa)
- nhr-2: implicated via orthology, IEA based on PPARA (Hsa)
- gmps-1 (putative GMP synthase): marker via orthology, IEA based on Gmps (Rno)
- cyp-34A10: implicated via orthology, IEA based on CYP2C19 (Hsa); IEA based on CYP2E1 (Hsa)
- par-5: marker via orthology, IEA based on YWHAZ (Hsa)
- M176.9: implicated via orthology, IEA based on FES (Hsa)
- egl-2: marker via orthology, IEA based on KCNH1 (Hsa)
- skpo-2: implicated via orthology, IEA based on MPO (Hsa)
- tbx-2: marker via orthology, IEA based on TBX3 (Hsa)
- ced-9: marker via orthology, IEA based on Bcl2 (Rno), Bcl2l1 (Rno)
- cyp-34A8: implicated via orthology, IEA based on CYP2E1 (Hsa); IEA based on CYP2C19 (Hsa)
- chd-3: marker via orthology, IEA based on CHD5 (Hsa); IEA based on CHD4 (Hsa)
- gst-23: marker via orthology, IEA based on GSTP1 (Hsa) | implicated via orthology, IEA based on GSTM1 (Hsa)
- T06C10.3: implicated via orthology, IEA based on FES (Hsa)
- nep-2: marker via orthology, IEA based on Mme (Rno)
- cone-1: marker via orthology, IEA based on CUX1 (Hsa)
- kin-14: implicated via orthology, IEA based on FES (Hsa)
- eftu-2 (Tr-type G domain-containing protein): implicated via orthology, IEA based on EFTUD2 (Hsa)
- mek-2 (Dual specificity mitogen-activated protein kinase kinase mek-2): marker via orthology, IEA based on Map2k2 (Rno); IEA based on MAP2K2 (Hsa)
- hprt-1: marker via orthology, IEA based on Hprt1 (Rno)
- hrpf-2: marker via orthology, IEA based on HNRNPH1 (Hsa)
- cyp-35D1: implicated via orthology, IEA based on CYP2C19 (Hsa); IEA based on CYP2E1 (Hsa)
- C56G3.2: marker via orthology, IEA based on AKR1B1 (Hsa), Akr1b1 (Rno)
- poml-4: marker via orthology, IEA based on PON1 (Hsa)
- epg-9: marker via orthology, IEA based on ATG101 (Hsa)
- hyl-2: implicated via orthology, IEA based on LAG1 (Sce)
- mrp-2: marker via orthology, IEA based on Abcc3 (Rno)
- cua-1: implicated via orthology, IEA based on Atp7b (Rno)
- cyp-33B1: implicated via orthology, IEA based on CYP2C19 (Hsa); IEA based on CYP2E1 (Hsa)
- arr-1: marker via orthology, IEA based on Arrb2 (Rno)
- sod-2 (Superoxide dismutase): implicated via orthology, IEA based on SOD2 (Hsa) | marker via orthology, IEA based on SOD2 (Hsa)
- let-60: implicated via orthology, IEA based on NRAS (Hsa); IEA based on HRAS (Hsa), Kras (Rno) | marker via orthology, IEA based on HRAS (Hsa), KRAS (Hsa)
- cye-1: marker via orthology, IEA based on Ccne1 (Rno)
- ZK673.2: marker via orthology, IEA based on AK3 (Hsa)
- let-268: marker via orthology, IEA based on PLOD3 (Hsa)
- acn-1: implicated via orthology, IEA based on ACE (Hsa)
- mthf-1: implicated via orthology, IEA based on MTHFR (Hsa)
- clp-1 (Calpain clp-1): marker via orthology, IEA based on Capn3 (Rno)
- gst-41: marker via orthology, IEA based on GSTP1 (Hsa)
- aap-1: marker via orthology, IEA based on Pik3r1 (Rno), Pik3r2 (Rno), Pik3r3 (Rno)
- trt-1 (Telomerase reverse transcriptase): implicated via orthology, IEA based on TERT (Hsa) | marker via orthology, IEA based on TERT (Hsa), Tert (Rno)
- dao-3: marker via orthology, IEA based on Mthfd2 (Rno)
- srp-8: marker via orthology, IEA based on SERPINB5 (Hsa)
- cle-1: implicated via orthology, IEA based on Col18a1 (Rno)
- hrpl-1: implicated via orthology, IEA based on HNRNPL (Hsa)
- ire-1: implicated via orthology, IEA based on ERN1 (Hsa)
- mop-25.2: implicated via orthology, IEA based on CAB39 (Hsa) | marker via orthology, IEA based on CAB39 (Hsa)
- plr-1 (putative E3 ubiquitin-protein ligase plr-1): implicated via orthology, IEA based on RNF43 (Hsa)
- cdk-12: marker via orthology, IEA based on CDK12 (Hsa) | implicated via orthology, IEA based on CDK13 (Hsa)
- gpn-1: marker via orthology, IEA based on GPC1 (Hsa)
- mtrr-1: implicated via orthology, IEA based on MTRR (Hsa)
- gst-25: marker via orthology, IEA based on GSTP1 (Hsa)
- daf-18: implicated via orthology, IEA based on Pten (Mmu) | marker via orthology, IEA based on PTEN (Hsa); IEA based on PTEN (Hsa), Pten (Rno)
- bec-1: implicated via orthology, IEA based on becn1 (Dre)
- ver-4: marker via orthology, IEA based on KDR (Hsa) | implicated via orthology, IEA based on KDR (Hsa)
- F56A4.4: marker via orthology, IEA based on GSTP1 (Hsa)
- cyp-33C11: implicated via orthology, IEA based on CYP2C19 (Hsa); IEA based on CYP2E1 (Hsa)
- nhr-49 (NR LBD domain-containing protein;Nuclear hormone receptor family member nhr-49): marker via orthology, IEA based on HNF4A (Hsa), Hnf4a (Rno)
- F21G4.1: marker via orthology, IEA based on SLCO1B3 (Hsa)
- pgp-9: implicated via orthology, IEA based on ABCB1 (Hsa); IEA based on Abcb4 (Mmu)
- F57B9.8: implicated via orthology, IEA based on FES (Hsa)
- dre-1 (F-box domain-containing protein;F-box protein dre-1): marker via orthology, IEA based on FBXO11 (Hsa)
- skpt-1: marker via orthology, IEA based on Skp2 (Rno)
- snu-66: implicated via orthology, IEA based on Sart1 (Mmu)
- T23G7.3: implicated via orthology, IEA based on PINX1 (Hsa)
- csn-5 (COP9 signalosome complex subunit 5): marker via orthology, IEA based on COPS5 (Hsa)
- cpr-9 (Peptidase C1A papain C-terminal domain-containing protein): implicated via orthology, IEA based on Ctsb (Rno)
- csp-3: marker via orthology, IEA based on Casp8 (Rno) | implicated via orthology, IEA based on CASP8 (Hsa)
- ZK697.8: marker via orthology, IEA based on TTR (Hsa); IEA based on TTR (Hsa), Ttr (Rno)
- cec-1: marker via orthology, IEA based on CBX4 (Hsa); IEA based on CBX7 (Hsa) | implicated via orthology, IEA based on CBX4 (Hsa)
- Y32F6B.1: marker via orthology, IEA based on SLCO1B3 (Hsa)
- F32H5.1: implicated via orthology, IEA based on Ctsb (Rno)
- unc-68: implicated via orthology, IEA based on RYR3 (Hsa)
- pcn-1: marker via orthology, IEA based on Pcna (Rno)
- C01G5.5: marker via orthology, IEA based on AKR1B1 (Hsa)
- cyp-33C3: implicated via orthology, IEA based on CYP2C19 (Hsa); IEA based on CYP2E1 (Hsa)
- Y43C5B.2: implicated via orthology, IEA based on FES (Hsa)
- cpr-5: implicated via orthology, IEA based on Ctsb (Rno)
- blmp-1: marker via orthology, IEA based on PRDM1 (Hsa)
- cki-2: marker via orthology, IEA based on CDKN1C (Hsa) | implicated via orthology, IEA based on Cdkn1a (Mmu)
- xpo-1 (Exportin-1 C-terminal domain-containing protein;Importin N-terminal domain-containing protein): marker via orthology, IEA based on XPO1 (Hsa) | implicated via orthology, IEA based on Xpo1 (Rno)
- let-418: marker via orthology, IEA based on CHD5 (Hsa); IEA based on CHD4 (Hsa)
- rme-2: implicated via orthology, IEA based on EGF (Hsa)
- nhr-48: implicated via orthology, IEA based on VDR (Hsa)
- dyrb-1: marker via orthology, IEA based on DYNLRB1 (Hsa), DYNLRB2 (Hsa)
- mkk-4: marker via orthology, IEA based on MAP2K4 (Hsa)
- sod-3: marker via orthology, IEA based on SOD2 (Hsa) | implicated via orthology, IEA based on SOD2 (Hsa)
- xpd-1: implicated via orthology, IEA based on ERCC2 (Hsa)
- hyl-1: implicated via orthology, IEA based on LAG1 (Sce)
- lin-35: marker via orthology, IEA based on Rb1 (Rno)
- stim-1: marker via orthology, IEA based on STIM1 (Hsa)
- cpr-6: implicated via orthology, IEA based on Ctsb (Rno)
- gpx-4: marker via orthology, IEA based on GPX3 (Hsa) | implicated via orthology, IEA based on GPX3 (Hsa)
- mes-2: marker via orthology, IEA based on EZH2 (Hsa) | implicated via orthology, IEA based on EZH2 (Hsa)
- nhr-35: marker via orthology, IEA based on HNF4A (Hsa), Hnf4a (Rno)
- cpr-4: implicated via orthology, IEA based on Ctsb (Rno)
- skpo-1: implicated via orthology, IEA based on MPO (Hsa)
- rbm-5: marker via orthology, IEA based on RBM10 (Hsa)
- cyp-34A1: implicated via orthology, IEA based on CYP2E1 (Hsa); IEA based on CYP2C19 (Hsa)
- Y116A8C.24: implicated via orthology, IEA based on FES (Hsa)
- akt-2: marker via orthology, IEA based on Akt1 (Rno), Akt2 (Rno); IEA based on AKT1 (Hsa)
- pgp-4: implicated via orthology, IEA based on ABCB1 (Hsa); IEA based on Abcb4 (Mmu)
- fubl-1: marker via orthology, IEA based on FUBP1 (Hsa)
- pgp-5: implicated via orthology, IEA based on ABCB1 (Hsa); IEA based on Abcb4 (Mmu)
- apr-1: implicated via orthology, IEA based on APC (Hsa), Apc (Mmu)
- W01A8.8: marker via orthology, IEA based on STC2 (Hsa)
- kin-5: implicated via orthology, IEA based on FES (Hsa)
- daf-16: marker via orthology, IEA based on FOXO1 (Hsa)
- tag-68: marker via orthology, IEA based on SMAD7 (Hsa)
- cyp-34A2: implicated via orthology, IEA based on CYP2C19 (Hsa); IEA based on CYP2E1 (Hsa)
- fubl-4: marker via orthology, IEA based on FUBP1 (Hsa)
- fubl-3: marker via orthology, IEA based on FUBP1 (Hsa)
- pgp-6: implicated via orthology, IEA based on Abcb4 (Mmu); IEA based on ABCB1 (Hsa)
- lect-2: marker via orthology, IEA based on LECT2 (Hsa) | implicated via orthology, IEA based on LECT2 (Hsa)
- utx-1: implicated via orthology, IEA based on KDM6A (Hsa)
- jmjd-3.2: implicated via orthology, IEA based on KDM6A (Hsa)
- sek-6: marker via orthology, IEA based on MAP2K4 (Hsa)
- gad-3: marker via orthology, IEA based on Xdh (Rno)
- rnt-1: marker via orthology, IEA based on RUNX1 (Hsa), RUNX3 (Hsa)
- snfc-5: marker via orthology, IEA based on SMARCB1 (Hsa)
- C25A8.5: implicated via orthology, IEA based on FES (Hsa)
- ftn-1: marker via orthology, IEA based on Fth1 (Rno)
- dcr-1: implicated via orthology, IEA based on DICER1 (Hsa)
- cpr-2: implicated via orthology, IEA based on Ctsb (Rno)
- rac-2: marker via orthology, IEA based on RAC1 (Hsa)
- pcaf-1: marker via orthology, IEA based on KAT2B (Hsa)
- laf-1: marker via orthology, IEA based on DDX3X (Hsa)
- F53F1.2: marker via orthology, IEA based on AKR1B1 (Hsa)
- T13H5.8: implicated via orthology, IEA based on CLPTM1L (Hsa)
- pgp-14: implicated via orthology, IEA based on Abcb4 (Mmu); IEA based on ABCB1 (Hsa)
- mop-25.1: marker via orthology, IEA based on CAB39 (Hsa) | implicated via orthology, IEA based on CAB39 (Hsa)
- alh-1: marker via orthology, IEA based on ALDH2 (Hsa) | implicated via orthology, IEA based on ALDH2 (Hsa)
- ptc-1: marker via orthology, IEA based on PTCH1 (Hsa)
- asb-1: marker via orthology, IEA based on ATP5PB (Hsa)
- W07B8.4: implicated via orthology, IEA based on Ctsb (Rno)
- cebp-2: marker via orthology, IEA based on CEBPB (Hsa)
- unc-120: implicated via orthology, IEA based on Srf (Rno)
- mrp-1: marker via orthology, IEA based on Abcc3 (Rno)
- Y45G12C.3: marker via orthology, IEA based on GSTP1 (Hsa)
- K02F3.12: implicated via orthology, IEA based on RECQL (Hsa) | marker via orthology, IEA based on RECQL (Hsa)
- cyp-33C5: implicated via orthology, IEA based on CYP2E1 (Hsa); IEA based on CYP2C19 (Hsa)
- cyp-33C12: implicated via orthology, IEA based on CYP2C19 (Hsa); IEA based on CYP2E1 (Hsa)
- daf-4: marker via orthology, IEA based on Tgfbr2 (Rno)
- arrd-8: implicated via orthology, IEA based on Txnip (Mmu)
- arrd-24: implicated via orthology, IEA based on Txnip (Mmu)
- mlt-7: implicated via orthology, IEA based on MPO (Hsa)
- exc-14: implicated via orthology, IEA based on BIRC3 (Hsa) | marker via orthology, IEA based on BIRC3 (Hsa)
- cah-5: marker via orthology, IEA based on CA12 (Hsa); IEA based on CA12 (Hsa), CA9 (Hsa)
- gpx-5: implicated via orthology, IEA based on GPX3 (Hsa) | marker via orthology, IEA based on GPX3 (Hsa)
- exo-3: marker via orthology, IEA based on Apex1 (Rno)
- cyp-34A9: implicated via orthology, IEA based on CYP2C19 (Hsa); IEA based on CYP2E1 (Hsa)
- zfh-2: implicated via orthology, IEA based on ZFHX3 (Hsa) | marker via orthology, IEA based on ZFHX3 (Hsa)
- spop-1: implicated via orthology, IEA based on SPOP (Hsa)
- src-1: marker via orthology, IEA based on SRC (Hsa), Src (Rno)
- pgp-12: implicated via orthology, IEA based on ABCB1 (Hsa); IEA based on Abcb4 (Mmu)
- rbr-2: marker via orthology, IEA based on KDM5C (Hsa)
- kin-32: implicated via orthology, IEA based on Ptk2 (Rno)
- cyp-34A5: implicated via orthology, IEA based on CYP2C19 (Hsa); IEA based on CYP2E1 (Hsa)
- baf-1 (Barrier-to-autointegration factor 1): marker via orthology, IEA based on BANF1 (Hsa), Banf1 (Rno)
- kin-26: implicated via orthology, IEA based on FES (Hsa)
- arrd-6: implicated via orthology, IEA based on Txnip (Mmu)
- akt-1: marker via orthology, IEA based on Akt1 (Rno), Akt2 (Rno); IEA based on AKT1 (Hsa)
- bro-1: marker via orthology, IEA based on CBFB (Hsa)
- rict-1: marker via orthology, IEA based on RICTOR (Hsa)
- asb-2: marker via orthology, IEA based on ATP5PB (Hsa)
- cyd-1: implicated via orthology, IEA based on CCND2 (Hsa); IEA based on CCND1 (Hsa), CCND2 (Hsa) | marker via orthology, IEA based on CCND2 (Hsa)
- csk-1: marker via orthology, IEA based on CSK (Hsa), Csk (Rno)
- R12B2.2: marker via orthology, IEA based on BLZF1 (Hsa)
- cdk-4: marker via orthology, IEA based on Cdk4 (Rno)
- vbh-1: marker via orthology, IEA based on DDX3X (Hsa)
- hda-4: marker via orthology, IEA based on HDAC4 (Hsa)
- cyp-33C9: implicated via orthology, IEA based on CYP2C19 (Hsa); IEA based on CYP2E1 (Hsa)
- idh-2: marker via orthology, IEA based on IDH2 (Hsa)
- xdh-1: marker via orthology, IEA based on Xdh (Rno)
- pes-7: implicated via orthology, IEA based on Iqgap2 (Mmu)
- poml-2 (Arylesterase): marker via orthology, IEA based on PON1 (Hsa)
- ctl-1: implicated via orthology, IEA based on CAT (Hsa)
- ZC443.1: marker via orthology, IEA based on AKR1B1 (Hsa), Akr1b1 (Rno)
- test-1: implicated via orthology, IEA based on SPOCK1 (Hsa)
- cyp-35B3: implicated via orthology, IEA based on CYP2C19 (Hsa); IEA based on CYP2E1 (Hsa)
- ftn-2: marker via orthology, IEA based on Fth1 (Rno)
- F38H4.4: implicated via orthology, IEA based on PTPN13 (Hsa)
- smc-3: implicated via orthology, IEA based on SMC3 (Hsa)
- cki-1: implicated via orthology, IEA based on Cdkn1a (Mmu)
- tyms-1: implicated via orthology, IEA based on TYMS (Hsa)
- ctl-3: implicated via orthology, IEA based on CAT (Hsa)
- asns-2: marker via orthology, IEA based on Asns (Rno)
- ing-3: implicated via orthology, IEA based on Ing3 (Rno)
- odc-1: implicated via orthology, IEA based on AZIN1 (Hsa)
- vav-1: marker via orthology, IEA based on Vav1 (Rno)
- cyp-33C2: implicated via orthology, IEA based on CYP2C19 (Hsa); IEA based on CYP2E1 (Hsa)
- nep-6: marker via orthology, IEA based on Mme (Rno)
- swsn-4: implicated via orthology, IEA based on SMARCA4 (Hsa)
- pgp-2: implicated via orthology, IEA based on Abcb4 (Mmu); IEA based on ABCB1 (Hsa)
- jnk-1: marker via orthology, IEA based on MAPK8 (Hsa)
- him-10 (Kinetochore protein Nuf2 homolog): marker via orthology, IEA based on NUF2 (Hsa)
- alh-2: marker via orthology, IEA based on ALDH2 (Hsa) | implicated via orthology, IEA based on ALDH2 (Hsa)
- alh-9: marker via orthology, IEA based on ALDH7A1 (Hsa)
- cyp-34A6: implicated via orthology, IEA based on CYP2E1 (Hsa); IEA based on CYP2C19 (Hsa)
- lrp-2: implicated via orthology, IEA based on LRP1B (Hsa)
- argn-1: marker via orthology, IEA based on ARG1 (Hsa) | implicated via orthology, IEA based on ARG1 (Hsa)
- sma-2: implicated via orthology, IEA based on Smad2 (Rno)
- kin-24: implicated via orthology, IEA based on FES (Hsa)
- scc-1: implicated via orthology, IEA based on RAD21 (Hsa) | marker via orthology, IEA based on RAD21 (Hsa)
- mig-15: implicated via orthology, IEA based on MAP4K4 (Hsa)
- daf-2: marker via orthology, IEA based on INSR (Hsa), Insr (Rno) | implicated via orthology, IEA based on Insr (Rno); IEA based on IGF1R (Hsa)
- F56A4.3 (GST N-terminal domain-containing protein): marker via orthology, IEA based on GSTP1 (Hsa)
- tcab-1: marker via orthology, IEA based on WRAP53 (Hsa)
- Y7A9A.1: marker via orthology, IEA based on GGT1 (Hsa)
- F59A3.8: implicated via orthology, IEA based on FES (Hsa)
- clec-87: marker via orthology, IEA based on KLRF1 (Hsa)
- unc-34: marker via orthology, IEA based on ENAH (Hsa)
- F11E6.8: marker via orthology, IEA based on MET (Hsa); IEA based on MET (Hsa), Met (Rno) | implicated via orthology, IEA based on MET (Hsa)
- cyp-34A7: implicated via orthology, IEA based on CYP2C19 (Hsa); IEA based on CYP2E1 (Hsa)
- cyp-35A4: implicated via orthology, IEA based on CYP2C19 (Hsa); IEA based on CYP2E1 (Hsa)
- nhr-253: marker via orthology, IEA based on NR1H4 (Hsa) | implicated via orthology, IEA based on NR1H4 (Hsa), Nr1h4 (Mmu)
- cpr-8: implicated via orthology, IEA based on Ctsb (Rno)
- pha-4: implicated via orthology, IEA based on FOXA1 (Hsa) | marker via orthology, IEA based on FOXA1 (Hsa)
- cyp-35A3: implicated via orthology, IEA based on CYP2C19 (Hsa); IEA based on CYP2E1 (Hsa)
- aat-1: marker via orthology, IEA based on SLC7A5 (Hsa); IEA based on Slc7a5 (Rno) | implicated via orthology, IEA based on SLC7A5 (Hsa)
- cyp-33D3: implicated via orthology, IEA based on CYP2E1 (Hsa); IEA based on CYP2C19 (Hsa)
- aprt-1: marker via orthology, IEA based on Aprt (Rno)
- R09H10.3: marker via orthology, IEA based on TTR (Hsa)
- F23C8.7: implicated via orthology, IEA based on FES (Hsa)
- ppat-1: marker via orthology, IEA based on Ppat (Rno)
- atgl-1: implicated via orthology, IEA based on PNPLA3 (Hsa)
- dach-1: implicated via orthology, IEA based on CYP2C19 (Hsa); IEA based on CYP2E1 (Hsa)
- ddr-2: marker via orthology, IEA based on DDR1 (Hsa); IEA based on DDR2 (Hsa)
- cyp-35B1: implicated via orthology, IEA based on CYP2C19 (Hsa); IEA based on CYP2E1 (Hsa)
- aldo-1: marker via orthology, IEA based on Aldoc (Rno)
- nex-3: marker via orthology, IEA based on ANXA6 (Hsa)
- abce-1: marker via orthology, IEA based on ABCE1 (Hsa)
- alr-1: marker via orthology, IEA based on ALX4 (Hsa), Alx4 (Rno) | implicated via orthology, IEA based on ALX4 (Hsa)
- aat-2: marker via orthology, IEA based on Slc7a5 (Rno); IEA based on SLC7A5 (Hsa) | implicated via orthology, IEA based on SLC7A5 (Hsa)
- C53D5.5 (Gamma-glutamyltranspeptidase 1): marker via orthology, IEA based on GGT1 (Hsa)

Further genes annotated to more specific terms (4):
- dvc-1 (DNA-dependent metalloprotease dvc-1)
- idh-1 (Isocitrate dehydrogenase)
- kin-1 (cAMP-dependent protein kinase catalytic subunit)
- W01A11.1 (Epoxide hydrolase;Microsomal epoxide hydrolase)
